Ganglioside GD1a (d18:1/18:1(9Z))
Homo sapiens, Harmonizome dataset HMDB Metabolites of Enzymes

Link: http://www.hmdb.ca/metabolites/HMDB11797
Set type: metabolite
Association: protein-metabolite associations by manual literature curation
Measurement: association by literature curation

Genes (39):
- B3GALT5 (beta-1,3-galactosyltransferase 5)
- B3GNT5 (UDP-GlcNAc:betaGal beta-1,3-N-acetylglucosaminyltransferase 5)
- CD1A (CD1a molecule)
- CD1B (CD1b molecule)
- CD1C (CD1c molecule)
- CD1D (CD1d molecule)
- CD1E (CD1e molecule)
- CPTP (ceramide-1-phosphate transfer protein)
- GBA2 (glucosylceramidase beta 2)
- GBGT1 (globoside alpha-1,3-N-acetylgalactosaminyltransferase 1 (FORS blood group))
- GLTP (glycolipid transfer protein)
- GLTPD2 (glycolipid transfer protein domain containing 2)
- GM2A (ganglioside GM2 activator)
- GPAA1 (glycosylphosphatidylinositol anchor attachment 1)
- LBP (lipopolysaccharide binding protein)
- NPC2 (NPC intracellular cholesterol transporter 2)
- PIGA (phosphatidylinositol glycan anchor biosynthesis class A)
- PIGB (phosphatidylinositol glycan anchor biosynthesis class B)
- PIGC (phosphatidylinositol glycan anchor biosynthesis class C)
- PIGF (phosphatidylinositol glycan anchor biosynthesis class F)
- PIGG (phosphatidylinositol glycan anchor biosynthesis class G (EMM blood group))
- PIGH (phosphatidylinositol glycan anchor biosynthesis class H)
- PIGK (phosphatidylinositol glycan anchor biosynthesis class K)
- PIGL (phosphatidylinositol glycan anchor biosynthesis class L)
- PIGM (phosphatidylinositol glycan anchor biosynthesis class M)
- PIGN (phosphatidylinositol glycan anchor biosynthesis class N)
- PIGO (phosphatidylinositol glycan anchor biosynthesis class O)
- PIGP (phosphatidylinositol glycan anchor biosynthesis class P)
- PIGQ (phosphatidylinositol glycan anchor biosynthesis class Q)
- PIGS (phosphatidylinositol glycan anchor biosynthesis class S)
- PIGT (phosphatidylinositol glycan anchor biosynthesis class T)
- PIGU (phosphatidylinositol glycan anchor biosynthesis class U)
- PIGV (phosphatidylinositol glycan anchor biosynthesis class V)
- PIGW (phosphatidylinositol glycan anchor biosynthesis class W)
- PIGX (phosphatidylinositol glycan anchor biosynthesis class X)
- PIGY (phosphatidylinositol glycan anchor biosynthesis class Y)
- PIGZ (phosphatidylinositol glycan anchor biosynthesis class Z (Gwada blood group))
- PLEKHA8 (pleckstrin homology domain containing A8)
- PLEKHA8P1 (pleckstrin homology domain containing A8 pseudogene 1)
